Organism: Homo sapiens
Source: KEA3, STRING library
Content: functional partners from STRING

Associated proteins (992):
A1BG-AS1, ABCA1, ABL1, ABL2, ACACA, ACAD11, ACAP1, ACAP2, ACAP3, ACP7, ACSL3, ACTA1, ACTA2, ACTB, ACTBL2, ACTC1, ACTG1, ACTG2, ACTL10, ACTL7A, ACTL7B, ACTL8, ACTL9, ACTR10, ACTR1A,
ACTR1B, ACTRT1, ACTRT2, ACTRT3, ACVR1, ACVR1B, ACVR1C, ACVR2A, ACVR2B, ACVRL1, ADAM17, ADIPOQ, AGRP, AIFM1, AKAP6, AKT1, AKT1S1, AKT2, AKT3, AKTIP, ALB, ALDOA, ALK, ALS2, AMHR2,
AMPH, ANGPTL4, ANKK1, ANXA2, ANXA5, APAF1, APBB3, APP, APPL1, ARAF, ARF4, ARF5, ARHGEF28, ARHGEF3, ARHGEF7, ASB5, ASCC1, ASF1A, ASF1B, ATE1, ATG13, ATG3, ATG5, ATG7, ATM,
ATP5F1B, ATP6V0C, ATR, AURKA, AXIN1, AXL, BAD, BAG3, BAZ1A, BCKDK, BCL10, BCL2L1, BCL2L11, BDNF, BECN1, BIN1, BIN2, BIN3, BIRC2, BIRC3, BLK, BMAL1, BMPR1A, BMPR1B, BMPR2,
BMX, BOLA2, BOLA2B, BRAF, BRCA1, BTK, C1QA, C1QB, C2orf76, C6orf62, C7, CALM1, CAMK1, CAMK1D, CAMK1G, CAMK2B, CAMK4, CARD11, CASP3, CASP7, CASP8, CASP9, CAV1, CBLB, CC2D1A,
CCNB1, CCND1, CCND2, CD244, CD28, CD2AP, CD80, CD86, CDC25C, CDC42, CDC42BPA, CDC42BPB, CDC42BPG, CDH1, CDK1, CDK10, CDK15, CDK16, CDK17, CDK18, CDK2, CDK3, CDK4, CDK5, CDK6,
CDK7, CDKL1, CDKN1A, CDKN1B, CDKN2A, CDKN3, CEBPA, CERS2, CERS3, CERS4, CERS5, CERS6, CFL1, CHUK, CIT, CKS1B, CLDN18, CLIP3, CNBD2, CPA4, CPT1B, CPT1C, CRABP2, CREB1, CRIP2,
CRTC2, CSK, CSNK2A1, CSNK2A2, CTLA4, CTNNB1, CUL4B, CYCS, CYTH3, DAG1, DAP, DAPK3, DAPP1, DCDC2, DCDC2B, DCDC2C, DCLK1, DCX, DCXR, DDIT3, DDIT4, DDX17, DDX42, DDX5, DDX6,
DECR1, DEPTOR, DICER1, DISC1, DMAP1, DMPK, DNAJC6, DNMT1, DNMT3A, DNMT3B, DOLPP1, DPYSL2, DROSHA, DSTYK, DUSP3, DVL1, DYRK1A, DYRK2, EEF2, EGF, EGFR, EGR4, EHHADH, EIF2AK1, EIF2AK4,
EIF2S1, EIF4A1, EIF4A2, EIF4B, EIF4E, EIF4EBP1, EIF4EBP2, EIF4G1, ELANE, ELL2, ELN, EMSY, EP300, EPAS1, EPHA1, EPHA10, EPHA2, EPHA3, EPHA4, EPHA5, EPHA6, EPHA7, EPHA8, EPHB1, EPHB2,
EPHB3, EPHB4, EPHB6, EPM2A, ERBB2, ERCC2, ERN1, ERN2, ESR1, EZH2, FABP4, FABP5, FAM168A, FAM199X, FASLG, FER, FES, FGR, FIG4, FKBP10, FKBP11, FKBP14, FKBP15, FKBP1A, FKBP1B,
FKBP1C, FKBP2, FKBP3, FKBP4, FKBP5, FKBP6, FKBP7, FKBP8, FKBP9, FN1, FOS, FOXA1, FOXA2, FOXG1, FOXM1, FOXO1, FOXO3, FOXO4, FOXO6, FRK, FXN, FYN, G3BP1, G6PC1, GAB1,
GAB2, GABARAPL1, GABARAPL2, GAPDH, GATA4, GCK, GDF11, GLTP, GNB1, GNB2, GNB3, GNB4, GNB5, GNG10, GNG11, GNG12, GNG13, GNG2, GNG3, GNG4, GNG5, GNG7, GNG8, GNGT1, GNGT2,
GNPTG, GRB10, GRB14, GRB2, GRIN1, GRIN2A, GRIN2B, GSK3A, GSK3B, GTF2I, GYS1, GYS2, H3-7, HASPIN, HAX1, HCFC1R1, HCK, HCLS1, HDAC1, HDAC2, HDHD2, HDHD5, HERC1, HGS, HIF1A,
HIPK1, HIPK2, HK1, HK2, HLA-DOB, HRAS, HS2ST1, HSF1, HSP90AA1, HSP90AB1, HSPA8, HSPB1, HSPB8, HTRA1, HTRA2, HTRA3, HTRA4, HTT, HUNK, IDE, IFNG, IGBP1, IGF1, IGF1R, IGHV4-38-2,
IKBKB, IKBKE, IKBKG, IL3, IL4, IL6, ILK, INPP4B, INPP5B, INPP5D, INPP5F, INPPL1, INS, INSR, INSRR, IP6K1, IP6K2, IP6K3, IPMK, IRAK1, IRAK2, IRAK3, IRAK4, IRS1, IRS2,
IRS4, ITCH, ITGA2B, ITGB3, ITK, ITPKB, ITPKC, ITSN1, ITSN2, JAK1, JAK2, JAK3, JUN, KAT5, KCNAB2, KDM1A, KHDC4, KLF2, KLRD1, KLRF2, KMO, KRAS, KSR1, KSR2, LARP1,
LARP4B, LARS2, LAT2, LCK, LEP, LGALS4, LHPP, LIMK1, LIMK2, LIPE, LPL, LRP6, LRRC4, LRRK1, LRRK2, LTBR, LTK, LYN, MALRD1, MALT1, MAMDC4, MAP2K1, MAP2K2, MAP2K3, MAP2K4,
MAP2K5, MAP2K6, MAP2K7, MAP3K10, MAP3K11, MAP3K20, MAP3K21, MAP3K3, MAP3K7, MAP3K8, MAP3K9, MAPK1, MAPK10, MAPK11, MAPK12, MAPK13, MAPK14, MAPK15, MAPK3, MAPK4, MAPK6, MAPK7, MAPK8, MAPK9, MAPKAP1,
MAPKAPK2, MAPKAPK5, MAPT, MAST1, MATK, MB, MCL1, MDM2, MEAK7, MED13L, MED21, MED30, MELK, MERTK, MET, MITF, MLKL, MLST8, MMP9, MOS, MRPL10, MRPL9, MRTFB, MST1R, MSTN,
MTDH, MTMR2, MTOR, MTPN, MUSK, MYC, MYLK4, MYO1E, MYO1F, MYO5A, MYO6, NCOR2, NDRG1, NECAB3, NEDD4, NEDD4L, NEK2, NEK3, NEK6, NET1, NF1, NF2, NFATC1, NFE2L1, NFKB1,
NFKBIA, NFKBIB, NGDN, NGF, NHERF2, NHLRC1, NIM1K, NKX6-2, NLRC3, NLRX1, NOD1, NOS3, NOTCH1, NOX4, NPC1, NPC1L1, NPRL2, NR1D1, NR1H3, NR3C1, NR4A1, NRAS, NSDHL, NSMAF, NTF3,
NTRK1, NTRK2, NTRK3, OCRL, OGT, ONECUT2, ONECUT3, ORMDL1, ORMDL2, ORMDL3, OSBPL11, OXSR1, PA2G4, PACSIN3, PAF1, PAK1, PAK2, PAK3, PAK4, PAK5, PARD3, PARD3B, PARK7, PARP1, PASK,
PBK, PCK2, PCMT1, PCMTD1, PCMTD2, PDCD4, PDE3B, PDIK1L, PDK1, PDK2, PDK3, PDK4, PDXP, PEX7, PFDN5, PFDN6, PFKM, PGP, PHKG1, PHKG2, PHLPP1, PHLPP2, PHYKPL, PI3, PI4KA,
PI4KB, PIGG, PIK3C2A, PIK3C2B, PIK3C2G, PIK3C3, PIK3CA, PIK3CB, PIK3CD, PIK3CG, PIK3R1, PIK3R2, PIK3R3, PIK3R4, PIK3R5, PIK3R6, PIKFYVE, PIM1, PIM2, PIM3, PIP4K2A, PIP4K2B, PIP4K2C, PIP5K1A, PIP5K1B,
PIP5K1C, PIP5KL1, PITPNA, PKD1L1, PKDCC, PKM, PKN1, PKN2, PKN3, PKNOX1, PLA2G1B, PLA2G2A, PLA2G4A, PLCG1, PLCXD3, PLD1, PLD2, PLEK, PLEKHA4, PLEKHA5, PLEKHA7, PLIN2, PLPP1, PLPP2, PLPP3,
PLPP4, PLPP5, PLPPR1, PLPPR2, PLPPR3, PLPPR4, PLPPR5, PNPLA6, PNPLA7, PNPO, POLR2F, POLR2G, POMC, PORCN, POTEB2, POTEC, POTED, POTEE, POTEF, POTEG, POTEH, POTEI, POTEJ, POTEM, PPARA,
PPARD, PPARG, PPARGC1A, PPP1CA, PPP1CB, PPP1R12A, PPP1R14A, PPP1R3A, PPP1R3B, PPP2CA, PPP2R1A, PPP2R1B, PPP2R2B, PPP2R5A, PPP2R5B, PPP2R5C, PPP2R5D, PPP2R5E, PPP6C, PPT1, PRDM10, PRKAA1, PRKAA2, PRKACA, PRKACB,
PRKACG, PRKAG1, PRKAR1A, PRKAR1B, PRKAR2A, PRKAR2B, PRKCA, PRKCB, PRKCD, PRKCE, PRKCH, PRKCI, PRKCQ, PRKCSH, PRKCZ, PRKDC, PRKG1, PRKX, PRR5, PRRT2, PSMA6, PSMD9, PTEN, PTGS2, PTK2B,
PTK6, PTK7, PTPA, PTPN1, PTPN11, PTPRC, PXN, RAB14, RAB27B, RABL6, RAC1, RAC2, RAF1, RALB, RALGDS, RAP1B, RASA2, RASA3, RASA4, RASA4B, RASAL1, RB1CC1, RBBP4, RBBP7, RCC1,
RCOR1, RELA, RHEB, RHOA, RHOB, RHOC, RHOT1, RHOT2, RICTOR, RIOK1, RIOK2, RIOK3, RIPK1, RIPK2, RIPK3, RIPK4, RNASEL, RND3, ROCK1, ROCK2, ROR1, ROR2, RORA, RORB, ROS1,
RP1, RP1L1, RPL29, RPL38, RPN1, RPS6, RPS6KA1, RPS6KA2, RPS6KA3, RPS6KA4, RPS6KA5, RPS6KA6, RPS6KB1, RPS6KB2, RPS6KC1, RPS6KL1, RPTOR, RRAGA, RRAGB, RRAGC, RRAGD, RRAS, RRAS2, RXRA, SAP18,
SAP30, SBK1, SCAP, SCGB1D4, SCO1, SCRN2, SCYL1, SERPINA4, SERPINI1, SETD2, SETD7, SGK1, SGK2, SGK3, SGPP1, SGPP2, SH2D1A, SH3PXD2A, SH3PXD2B, SHC1, SHC3, SIRT1, SIRT4, SIRT5, SLC25A16,
SLC25A37, SLC2A1, SLC2A4, SLC66A2, SMAD2, SMAD4, SMAD7, SMARCA4, SMARCD1, SMARCD3, SMG1, SMPD2, SMURF1, SMURF2, SND1, SNTA1, SNX15, SOCS1, SOCS3, SOCS5, SOD2, SORBS2, SOS1, SOS2, SP1,
SPHK2, SPMIP10, SPON1, SPRYD7, SPTBN4, SPTLC1, SPTLC2, SPTLC3, SRC, SREBF1, SRF, SRMS, SRPK1, SRPRA, SSH3, STAM2, STAT3, STAT5A, STAT5B, STK11, STK17B, STK24, STK25, STK26, STK3,
STK32A, STK32B, STK32C, STK39, STK4, STK40, STRAP, STS, STXBP1, SYK, SYNJ1, SYNJ2, TAB2, TAF1C, TBC1D4, TBC1D7, TBK1, TBL2, TCAP, TCF7L2, TEC, TEN1-CDK3, TESK1, TESK2, TEX13A,
TFCP2, TGFB1, TGFB3, TGFBR1, TGFBR2, THBS1, THBS2, THEM4, TIMP3, TIPRL, TJP1, TK1, TMEM140, TNF, TNFRSF1A, TNFRSF4, TNNI3K, TNS1, TNS2, TNS3, TOMM20L, TOP2A, TP53, TPI1, TPTE,
TPTE2, TRAF6, TRAT1, TRIB1, TRIB2, TRIB3, TRIM23, TRRAP, TSC1, TSC2, TSHR, TSSK1B, TSSK2, TSSK3, TSSK4, TSSK6, TXK, TXNRD1, TYK2, TYR, TYRO3, TYSND1, UBE2N, UBE2V1, UBTF,
UCN, ULK1, ULK2, ULK3, USP15, USP43, UTRN, VAC14, VAMP2, VAV1, VDR, VEGFA, VPS35, WDR18, WDR5, WDTC1, WEE1, WNT5A, WWP1, WWP2, XIAP, XPO1, XPO5, XPO6, XRN1,
YAP1, YES1, YWHAB, YWHAE, YWHAH, YWHAQ, YWHAZ, YY1, ZAP70, ZBTB17, ZC3H13, ZFYVE1, ZFYVE19, ZMYM3, ZNF143, ZNF343, ZZEF1

Kinase: PDPK1 (3-phosphoinositide dependent protein kinase 1)
